Organism: Homo sapiens
Source: ChEA3 tissue library, liver
Content: genes co-expressed with the factor in samples of this tissue

Co-expressed genes (300):
NOLC1, TSR1, RPLP0, HNRNPAB, TWNK, MCM2, RUVBL1, TKT, PODXL2, LRFN4, GART, EEF2, YBX1, SLC7A5, RPL12, CHAF1A, TRIP13, NCAPD2, RAN, GPR156, HASPIN, CCT5, EXOSC2, PGAM5, RPL6,
CDC45, HOXC13, PFAS, CCT2, EIF3B, HNRNPF, NOP2, EXO1, MCM3, RPL4, CDC6, POLR1B, CDT1, PPM1G, NCAPH, DDX21, LRP8, DHX37, NUP188, UHRF1, HOXC5, SERBP1, PLCD3, HPDL, CAD,
MYBL2, IGFL1P1, UTP14A, IRAK1, HOXC9, RRP1B, HR, NLE1, EFTUD2, NPM1, ORC1, RAD51, ANKRD13B, SET, AVPR2, INCENP, TICRR, FOXM1, HCN2, LMO1, ABCF2, SENP3, ADCY3, TCOF1, RP11-564D11.3,
BRIX1, FOXL2, RPL8, SF3B3, CDC25A, DNAAF5, MCM7, MCM4, NDC1, SSRP1, BAG1, RPS3, RACGAP1, LMNB1, BASP1, GEMIN5, NUP210, PPRC1, DTL, KIF18B, HPCAL1, FEN1, URB2, NCR3LG1, TMEM250,
CDCA7L, NONO, FBL, CBX2, RPSA, MAT2A, RP11-546B8.6, RAD21, GBX2, NSUN2, GEMIN4, NUP93, FBXL16, KIAA1549, FOXE1, EIF4A3, CDCA4, MN1, DHX33, AKR1B1, ALPG, L1CAM, HOXC11, RCC2, EIF4B,
ZMYND19, NOM1, QSOX2, SLC25A6, AUNIP, DLX4, CDC25B, MGAT5B, POP1, RFWD3, SIX2, ASPNAT, WDR4, LLNLR-271C9.1, CCT7, POLD1, CALHM3, MTA2, IMPDH2, ALPP, KCNJ12, GTF3C5, MNX1, RFC3, GAL,
EEF1G, CCT4, CH507-42P11.8, DSCC1, ETF1, FARSA, BYSL, RABL6, NCOR2, SH3GL2, KIF2C, ALYREF, PPAN, SUPT16H, C11orf86, DHX8, HOXC10, KIF26A, NOB1, CENPO, CDK4, TTLL12, NPY4R, DDX54, AURKA,
PRSS21, MRPS30, SMIM45, ZWINT, PLK1, MYBBP1A, HEATR1, SNRNP200, RP11-573D15.1, GTSE1, DMRTA2, RPL26, FBXO45, NCAPG2, MTFR2, ASF1B, AVPI1, LDHB, CCDC166, RRM1, FTSJ1, NPY4R2, RPS2P5, CEP72, TOR4A,
NELFB, CLSPN, TARS1, PA2G4, EIF5A, TPX2, TRAIP, NUCLEOLIN, RP11-350O14.18, CIZ1, RRP1, CTD-2161E19.1, JPH3, CCT8, GMPS, NIP7, PHF19, CCT6A, HNRNPA1, FAM81A, CENPA, FOXL2NB, KIF23, RAD54L, RHOV,
CCDC77, PRR11, RECQL4, KIF4A, ENTR1, APEX2, RP11-381E24.1, RAD51AP1, CIT, BSG, PRPF19, TONSL, SLC6A7, AC243687.1, LARP1, CDC20, POLA1, SHCBP1, ICE1, CDKN2A, BIRC5, KPNA2, MCM10, NUP205, UCK2,
DPY19L2P5, RPL19, GINS2, GRIN2D, PTBP1, BEGAIN, PES1, PSMC3IP, TROAP, BUB1B, PRKDC, PUS7, VARS1, RPP25, PDCD11, EEIG2, PRPF8, STXBP1, RPL7A, FAM78A, KARS1, LMNB2, TEX36, TEAD4, CCT3,
OXCT1, TLX3, RNASEH2A, COL6A4P1, ZWILCH, KDM1A, DNMT1, PNO1, WRAP53, BRPF1, MCM6, LARS1, CD55, SKA3, NUP160, NOC2L, E2F3, WDR3, PSAP, EIF3F, HOXC6, KNSTRN, NACA, KHDRBS1, PKN3

Transcription factor: MYC (MYC proto-oncogene, bHLH transcription factor)
